Morphine Abuse
Homo sapiens, DisGeNET, curated associations

UMLS: C0600272
Class: Mental or Behavioral Dysfunction

Associated genes (7):
- CREB1 (cAMP responsive element binding protein 1): score 0.30; CTD; 1 papers
- GRIA1 (glutamate ionotropic receptor AMPA type subunit 1): score 0.30; CTD; 1 papers
- GRIN2A (glutamate ionotropic receptor NMDA type subunit 2A): score 0.30; CTD; 1 papers
- MMP9 (matrix metallopeptidase 9): score 0.30; CTD; 1 papers
- NOS1 (nitric oxide synthase 1): score 0.30; CTD; 1 papers
- OPRL1 (opioid related nociceptin receptor 1): score 0.30; CTD; 1 papers
- OPRM1 (opioid receptor mu 1): score 0.30; CTD; 1 papers
